Relations of Homo sapiens GSAP in curated interaction databases, through Pathway Commons

GSAP interacts with APP (IntAct/DIP/BioGRID) [PMID 20811458, 25555914]; HSP90B1 (IntAct/BioGRID) [PMID 30021884]; NCSTN (BioGRID) [PMID 20811458]; PSEN1 (BioGRID) [PMID 20811458]; PSENEN (BioGRID) [PMID 20811458].